# regulation of monoatomic ion transmembrane transport (GO:0034765)

Organism: Homo sapiens
Source: miEAA, GO Annotations indirect mature

microRNAs (336):
hsa-miR-3160-3p, hsa-miR-412-3p, hsa-miR-6756-3p, hsa-miR-210-3p, hsa-miR-6887-3p, hsa-miR-5009-3p, hsa-miR-6795-5p, hsa-miR-6801-3p, hsa-miR-374a-3p, hsa-miR-613, hsa-miR-1268b, hsa-miR-6870-3p, hsa-miR-143-3p, hsa-miR-4695-5p, hsa-miR-5195-5p, hsa-miR-6817-3p, hsa-miR-6514-3p, hsa-miR-19a-3p, hsa-miR-6852-3p, hsa-miR-30a-5p, hsa-miR-4691-5p, hsa-miR-17-5p, hsa-miR-203a-3p, hsa-miR-548h-3p, hsa-miR-1827,
hsa-miR-7114-5p, hsa-miR-4642, hsa-miR-526b-3p, hsa-miR-501-3p, hsa-miR-378i, hsa-miR-520a-3p, hsa-miR-5694, hsa-miR-520e-3p, hsa-miR-372-3p, hsa-miR-484, hsa-miR-4487, hsa-miR-3924, hsa-miR-9-5p, hsa-miR-520d-3p, hsa-miR-2682-5p, hsa-miR-4692, hsa-miR-615-3p, hsa-miR-557, hsa-miR-1915-3p, hsa-miR-548aq-3p, hsa-miR-6887-5p, hsa-miR-3148, hsa-miR-6873-3p, hsa-miR-454-5p, hsa-miR-6853-5p,
hsa-miR-7977, hsa-miR-1277-5p, hsa-miR-4753-3p, hsa-miR-8076, hsa-miR-1912-3p, hsa-miR-548g-5p, hsa-miR-302a-3p, hsa-miR-556-3p, hsa-miR-567, hsa-miR-205-5p, hsa-miR-1468-3p, hsa-miR-3646, hsa-miR-574-5p, hsa-miR-548x-5p, hsa-miR-3157-5p, hsa-miR-4789-3p, hsa-miR-4673, hsa-miR-4633-5p, hsa-miR-6734-3p, hsa-miR-4770, hsa-miR-5001-3p, hsa-miR-93-5p, hsa-miR-124-3p, hsa-miR-378f, hsa-miR-5003-3p,
hsa-miR-3612, hsa-miR-5681b, hsa-miR-4712-5p, hsa-miR-6802-3p, hsa-miR-34b-5p, hsa-miR-4514, hsa-miR-4646-3p, hsa-miR-4279, hsa-miR-376c-3p, hsa-miR-378e, hsa-miR-519d-3p, hsa-miR-423-5p, hsa-miR-6719-3p, hsa-miR-6847-3p, hsa-miR-491-3p, hsa-miR-1296-5p, hsa-miR-206, hsa-miR-449c-5p, hsa-miR-450b-5p, hsa-miR-129-5p, hsa-miR-502-3p, hsa-miR-512-5p, hsa-miR-6831-5p, hsa-miR-642a-3p, hsa-miR-498-5p,
hsa-miR-637, hsa-miR-339-5p, hsa-miR-302e, hsa-miR-6876-5p, hsa-miR-6883-3p, hsa-miR-548aj-5p, hsa-miR-4488, hsa-miR-331-5p, hsa-miR-520b-3p, hsa-miR-6771-3p, hsa-miR-4433a-3p, hsa-miR-6781-3p, hsa-miR-132-3p, hsa-miR-329-3p, hsa-miR-19b-3p, hsa-miR-2355-3p, hsa-miR-6754-3p, hsa-miR-590-3p, hsa-miR-6741-3p, hsa-miR-7702, hsa-miR-548f-5p, hsa-miR-548ac, hsa-miR-1295b-5p, hsa-miR-4710, hsa-miR-770-5p,
hsa-miR-3667-3p, hsa-miR-5196-3p, hsa-miR-4731-5p, hsa-miR-4284, hsa-miR-20a-5p, hsa-miR-1910-3p, hsa-miR-182-3p, hsa-miR-6811-3p, hsa-miR-6509-5p, hsa-miR-4257, hsa-miR-4667-3p, hsa-miR-7113-3p, hsa-miR-24-3p, hsa-miR-152-5p, hsa-miR-4433b-5p, hsa-miR-645, hsa-miR-4287, hsa-miR-1247-3p, hsa-miR-378c, hsa-miR-586, hsa-miR-361-5p, hsa-let-7b-5p, hsa-miR-203a-5p, hsa-miR-511-3p, hsa-miR-6124,
hsa-miR-221-5p, hsa-miR-3675-3p, hsa-miR-223-5p, hsa-miR-548ae-3p, hsa-miR-4638-5p, hsa-miR-4722-3p, hsa-miR-212-3p, hsa-miR-548ah-3p, hsa-miR-5588-5p, hsa-miR-6504-3p, hsa-miR-298, hsa-miR-106a-5p, hsa-miR-1233-3p, hsa-miR-5690, hsa-miR-218-2-3p, hsa-miR-6889-3p, hsa-miR-6516-5p, hsa-miR-26a-5p, hsa-miR-3664-3p, hsa-miR-1273h-3p, hsa-miR-1271-3p, hsa-miR-4645-5p, hsa-miR-4786-3p, hsa-miR-650, hsa-miR-493-5p,
hsa-miR-340-3p, hsa-miR-1307-3p, hsa-miR-6807-5p, hsa-miR-302c-3p, hsa-miR-431-5p, hsa-miR-1224-3p, hsa-miR-130b-5p, hsa-miR-6752-3p, hsa-miR-3680-3p, hsa-miR-656-3p, hsa-miR-1914-5p, hsa-miR-6890-3p, hsa-miR-128-3p, hsa-miR-6511a-5p, hsa-miR-5580-3p, hsa-miR-5193, hsa-miR-422a, hsa-miR-2682-3p, hsa-miR-378b, hsa-miR-6810-3p, hsa-miR-6779-3p, hsa-miR-297, hsa-miR-190a-3p, hsa-miR-885-3p, hsa-miR-510-3p,
hsa-miR-4668-3p, hsa-miR-377-5p, hsa-miR-4698, hsa-miR-1-3p, hsa-miR-510-5p, hsa-miR-4725-5p, hsa-miR-548am-3p, hsa-miR-548x-3p, hsa-miR-507, hsa-miR-3116, hsa-miR-548au-3p, hsa-miR-548d-3p, hsa-miR-6088, hsa-miR-3190-3p, hsa-miR-548bb-3p, hsa-miR-106b-5p, hsa-miR-6821-5p, hsa-miR-4469, hsa-miR-6505-5p, hsa-miR-214-5p, hsa-miR-4476, hsa-miR-6885-5p, hsa-miR-6868-3p, hsa-miR-4685-3p, hsa-miR-98-5p,
hsa-miR-8485, hsa-miR-7843-3p, hsa-miR-4697-5p, hsa-miR-5189-3p, hsa-miR-578, hsa-miR-4485-5p, hsa-miR-126-3p, hsa-miR-548z, hsa-miR-758-5p, hsa-miR-3655, hsa-miR-3941, hsa-miR-520c-3p, hsa-miR-4708-5p, hsa-miR-362-3p, hsa-miR-7855-5p, hsa-miR-1237-5p, hsa-miR-5701, hsa-miR-8087, hsa-miR-651-3p, hsa-miR-4635, hsa-miR-548c-3p, hsa-miR-4722-5p, hsa-miR-6077, hsa-miR-1976, hsa-miR-6833-5p,
hsa-miR-93-3p, hsa-miR-3909, hsa-miR-558, hsa-miR-665, hsa-miR-2276-5p, hsa-miR-151a-3p, hsa-miR-331-3p, hsa-miR-7110-3p, hsa-miR-23b-3p, hsa-miR-378h, hsa-miR-548aj-3p, hsa-miR-433-5p, hsa-miR-328-5p, hsa-miR-617, hsa-miR-3927-3p, hsa-miR-6764-5p, hsa-miR-584-5p, hsa-miR-6845-3p, hsa-miR-6826-3p, hsa-miR-5011-5p, hsa-miR-605-5p, hsa-miR-216b-5p, hsa-miR-373-3p, hsa-let-7a-5p, hsa-miR-7-1-3p,
hsa-miR-302a-5p, hsa-miR-597-3p, hsa-miR-20b-5p, hsa-miR-378d, hsa-miR-2276-3p, hsa-miR-196b-5p, hsa-miR-3678-3p, hsa-miR-2467-3p, hsa-miR-3162-3p, hsa-miR-550a-3-5p, hsa-miR-4267, hsa-miR-8088, hsa-miR-493-3p, hsa-miR-383-5p, hsa-miR-7850-5p, hsa-miR-550b-2-5p, hsa-miR-6795-3p, hsa-miR-603, hsa-miR-888-3p, hsa-miR-1470, hsa-miR-4684-5p, hsa-miR-7109-5p, hsa-miR-660-3p, hsa-miR-3690, hsa-miR-6727-3p,
hsa-miR-8073, hsa-miR-2115-3p, hsa-miR-708-3p, hsa-miR-302d-3p, hsa-miR-6792-3p, hsa-miR-302b-3p, hsa-miR-6086, hsa-miR-548aw, hsa-miR-5186, hsa-miR-4720-5p, hsa-miR-3910, hsa-miR-1304-3p, hsa-miR-4768-3p, hsa-miR-4799-3p, hsa-miR-5088-3p, hsa-miR-4793-5p, hsa-miR-30c-5p, hsa-miR-196a-5p, hsa-miR-5004-3p, hsa-miR-122-3p, hsa-miR-548ao-3p, hsa-miR-5689, hsa-miR-335-5p, hsa-miR-548j-3p, hsa-miR-676-3p,
hsa-miR-6867-5p, hsa-miR-6827-3p, hsa-miR-512-3p, hsa-miR-642b-3p, hsa-miR-148b-3p, hsa-miR-6749-3p, hsa-miR-550a-5p, hsa-miR-7-5p, hsa-miR-378a-3p, hsa-miR-1268a, hsa-miR-6503-3p
